GOCC_UBIQUINONE_BIOSYNTHESIS_COMPLEX
Homo sapiens, MSigDB 2026.2.Hs, GO cellular component

ubiquinone biosynthesis complex

Exact source: GO:0110142

Members (6):
COQ6, COQ7, COQ5, COQ9, COQ3, COQ4
